Organism: Homo sapiens
Source: DisGeNET, curated associations
Class: Disease or Syndrome

Associated genes (25):
- LEP (leptin): score 0.60; CTD; 2 papers
- LEPR (leptin receptor): score 0.54; CTD; 4 papers
- INS (insulin): score 0.40; CTD; 1 papers
- INSR (insulin receptor): score 0.40; CTD; 1 papers
- SIRT1 (sirtuin 1): score 0.35; CTD; 1 papers
- CD36 (CD36 molecule (CD36 blood group)): score 0.33; CTD; 1 papers
- IKBKB (inhibitor of nuclear factor kappa B kinase subunit beta): score 0.32; CTD; 1 papers
- AGT (angiotensinogen): score 0.31; CTD; 1 papers
- NR5A2 (nuclear receptor subfamily 5 group A member 2): score 0.31; CTD; 1 papers
- NONO (non-POU domain containing octamer binding): score 0.31; CTD; 1 papers
- PRKAA1 (protein kinase AMP-activated catalytic subunit alpha 1): score 0.31; CTD; 1 papers
- PRKAA2 (protein kinase AMP-activated catalytic subunit alpha 2): score 0.31; CTD; 1 papers
- RARRES2 (retinoic acid receptor responder 2): score 0.31; CTD; 1 papers
- METRNL (meteorin like, glial cell differentiation regulator): score 0.31; CTD; 1 papers
- MIR34A (microRNA 34a): score 0.31; CTD; 1 papers
- CYP1B1 (cytochrome P450 family 1 subfamily B member 1): score 0.30; CTD; 1 papers
- FRK (fyn related Src family tyrosine kinase): score 0.30; CTD; 1 papers
- GPX4 (glutathione peroxidase 4): score 0.30; CTD; 1 papers
- MT-ATP6 (mitochondrially encoded ATP synthase 6): score 0.30; CTD; 1 papers
- SLC12A2 (solute carrier family 12 member 2): score 0.30; CTD; 1 papers
- XBP1 (X-box binding protein 1): score 0.30; CTD; 1 papers
- RAPGEF3 (Rap guanine nucleotide exchange factor 3): score 0.30; CTD; 1 papers
- LAMTOR5 (late endosomal/lysosomal adaptor, MAPK and MTOR activator 5): score 0.30; CTD; 1 papers
- PRDX4 (peroxiredoxin 4): score 0.30; CTD; 1 papers
- NEIL1 (nei like DNA glycosylase 1): score 0.30; CTD; 1 papers

Disease: Impaired glucose tolerance
UMLS: C0271650
